# positive regulation of secretion

Organism: Mus musculus
Source: Gene Ontology annotations
Aspect: biological process
Further genes annotated only to more specific terms: 447
Evidence codes: IEA electronic annotation; ISO sequence orthology; ISS sequence or structural similarity

Any process that activates or increases the frequency, rate or extent of the controlled release of a substance from a cell or a tissue.

Genes annotated directly (2):
- Acsl3 (acyl-CoA synthetase long-chain family member 3): involved in, IEA; ISO
- Rhbdd1 (rhomboid domain containing 1): involved in, ISO; ISS PMID:22624035

Identifier: GO:0051047
Synonyms: up regulation of secretion; up-regulation of secretion; upregulation of secretion
Parent terms: is a regulation of secretion; is a positive regulation of transport
Regulates: positively regulates secretion
Child terms with annotated genes: positive regulation of peptide secretion (155); positive regulation of gamma-aminobutyric acid secretion (7); positive regulation of icosanoid secretion (22); positive regulation of renal sodium excretion (3); positive regulation of saliva secretion (4); positive regulation of mucus secretion (12); positive regulation of pancreatic juice secretion (3); positive regulation of bile acid secretion (1); positive regulation of lactation (23); positive regulation of secretion by cell (404)
